Organism: Macaca mulatta
Source: Gene Ontology annotations
Aspect: molecular function
Evidence codes: IBA biological aspect of ancestor; IEA electronic annotation

Genes annotated directly (2):
- CCR1: enables, IBA; IEA
- CCR2: enables, IEA

GO term: chemokine (C-C motif) ligand 7 binding
Binding to chemokine (C-C motif) ligand 7.
Identifier: GO:0035717
Synonyms: CCL7 binding
Parent terms: is a C-C chemokine binding
